RELA human tf ARCHS4 coexpression
Homo sapiens, Enrichr library ARCHS4 TFs Coexp

Set type: genes whose expression correlates most with the named gene across public RNA-seq samples
Resource: http://amp.pharm.mssm.edu/archs4

Genes (299):
TNFRSF14, IRAK1, TMEM127, PTPN23, DNM2, OAZ1, EHBP1L1, RPS6KA4, NOP53, PPP1R9B, UPF1, RHOG, RARA, FMNL1, ANKRD52, SYVN1, ARHGEF2, ARAP1, TAOK2, AP5B1, DPP7, ARHGAP4, TRADD, NDOR1, XAB2,
ABCD1, JADE2, RIC8A, ELK1, NFKB1, SMG5, DHX38, TRAF7, SRRM2, CMTR1, MGAT4B, SUN2, SH3BP1, SART1, ICAM1, IKBKG, ZC3H12A, IMPDH1, CSK, RNF31, ZNF710, BCL9L, SCAF1, FZR1, LRCH4,
YKT6, IL10RA, NCOR2, RNF19B, ATG2A, U2AF2, SDF4, SEC16A, NELFB, KDM6B, LASP1, GRN, ARHGAP45, GRINA, LAMP1, PTBP1, MINK1, ANXA11, ANAPC2, TNFRSF1B, WDR1, PITPNM1, ARHGEF18, ATXN2L, CTDSP1,
CLCN7, HLA-B, CAPNS1, MARK2, RAVER1, CYBA, P4HB, ATP13A1, MOGS, SCYL1, TGFB1, CCDC97, PPP1R12C, ELOVL1, RAPGEF1, CRTC2, CAPN1, ZNF316, NAPA, AKT1S1, PRRC2A, VPS37C, PRKCD, NUCB1, CDC37,
CSNK1G2, MAPKAPK2, SUPT5H, TAP1, KDM2A, GAA, PLEKHM2, CIZ1, CORO1B, CNOT3, SH3BP5L, OGFR, ZBTB7B, KMT2B, CSNK1D, RAB35, AKT1, EML3, SBNO2, TLN1, PPP6R1, PRR14, MBD6, PHRF1, ATXN7L3,
PARP10, FOSL2, GRAMD1A, POLG, TAP2, MED15, DOT1L, INTS1, MAN2B1, CSRNP1, SZRD1, CHERP, TRAPPC10, TRAF1, APH1A, ZNF777, TFE3, MYD88, UBALD2, ZNF865, HLA-A, MAFK, MYH9, WDR81, TOM1,
ZDHHC8, KLF13, ISY1-RAB43, RPL28, POM121, RNPEPL1, STXBP2, GPSM3, RXRB, DCAF15, PARP12, MBOAT7, SLC2A4RG, TYK2, RNH1, RELT, KDM5C, TMC6, ADGRE5, MLLT6, HELZ2, CLASRP, STRN4, RHOT2, GMIP,
TMEM214, MSN, GAK, GRK6, SLC16A3, TRIM25, CPSF7, CTDNEP1, EMD, MYO1G, FBRS, ZDHHC5, ARAF, HDAC7, PCNX3, WDTC1, PKN1, GNB2, TYMP, BCL3, CLPTM1, ZMIZ2, PML, PFKFB3, PTPN1,
RAB43, LENG8, TMEM250, SIPA1, NFKB2, TNFAIP2, RUNX3, CENPB, CYTH1, UBE2Z, SF1, CYBC1, STK40, RALY, USP19, DLST, PPARD, VASP, MEF2D, TNFRSF1A, HNRNPUL2-BSCL2, KHNYN, UNC93B1, TMEM259, PACS1,
BAX, SUPT6H, PPP1R18, SETD1B, TNIP1, RIPOR1, AP5Z1, HDAC10, PTPN6, SLC38A10, CIC, CHMP4B, ZNF598, LRP10, OS9, RUSF1, METRNL, SEPTIN9, TSC22D4, HSF1, NINJ1, MAP3K11, BAG6, EFHD2, RAB5C,
RELB, MYO9B, GNAI2, RAB1B, ZYX, DENND4B, ERF, ARHGEF1, STAT6, HNRNPUL1, FLII, SHKBP1, GANAB, INPPL1, EHD1, MVP, GRK2, CANT1, PRKCSH, PIM3, TBC1D9B, LMF2, TCIRG1, MGAT1, CEBPB,
TAGLN2, PIEZO1, SNRNP70, TLE5, CHTF8, LGALS9, KLF16, INO80E, MAP7D1, MED25, HGS, ARFGAP1, INF2, REXO1, USF2, FURIN, ELL, PXN, TICAM1, SLC4A2, PNPLA6, ABCC1, TRABD, TPD52L2
